microRNA set: neuropeptide Y receptor binding (GO:0031841)
Species: Homo sapiens
Database: miEAA, GO Annotations indirect mature

microRNAs (25):
- hsa-miR-147a
- hsa-miR-2113
- hsa-miR-2276-5p
- hsa-miR-29a-3p
- hsa-miR-29b-3p
- hsa-miR-29c-3p
- hsa-miR-3194-3p
- hsa-miR-335-5p
- hsa-miR-3929
- hsa-miR-431-5p
- hsa-miR-4478
- hsa-miR-4504
- hsa-miR-4797-5p
- hsa-miR-5007-5p
- hsa-miR-5010-3p
- hsa-miR-542-3p
- hsa-miR-5682
- hsa-miR-5691
- hsa-miR-574-5p
- hsa-miR-6805-3p
- hsa-miR-6813-3p
- hsa-miR-6818-5p
- hsa-miR-6867-5p
- hsa-miR-6871-3p
- hsa-miR-924
